Sodium-dependent proline transporter (SLC6A7)
Therapeutic Target Database, literature-reported target

Gene: SLC6A7
Synonyms: Solute carrier family 6 member 7; PROT
Function: Terminates the action of proline by its high affinity sodium-dependent reuptake into presynaptic terminals.

Drugs by highest clinical status
Investigative: LP-403812 (inhibitor); PMID25037917C58 (inhibitor)
